Organism: Rattus norvegicus
Source: Gene Ontology annotations
Aspect: biological process
Evidence codes: IEA electronic annotation; IMP mutant phenotype; ISO sequence orthology

Genes annotated directly (2):
- Mstn (myostatin): acts upstream of or within, ISO | involved in, IMP PMID:16575154; IEA; ISO
- Tll2 (tolloid-like 2): acts upstream of or within, ISO

GO term: negative regulation of skeletal muscle tissue growth
Any process that stops, prevents, or reduces the frequency, rate or extent of skeletal muscle growth.
Identifier: GO:0048632
Synonyms: down regulation of skeletal muscle growth; down-regulation of skeletal muscle growth; downregulation of skeletal muscle growth
Parent terms: is a regulation of skeletal muscle tissue growth; is a negative regulation of developmental growth
Regulates: negatively regulates skeletal muscle tissue growth
